Organism: Schizosaccharomyces pombe
Source: PomBase single-locus phenotype annotations (part 1 of 2)

Genes whose perturbation gives this phenotype (625):
- mug150: mug150delta (deletion, cell growth assay) PMID:37787768
- dnt1: dnt1delta (deletion, cell growth assay) PMID:37787768
- rsc4: rsc4delta (deletion, cell growth assay) PMID:37787768
- rpl1601: rpl1601delta (deletion, cell growth assay) PMID:37787768
- yox1: yox1delta (deletion, cell growth assay) PMID:37787768
- SPOM_SPBC216.03: SPBC216.03delta (deletion, cell growth assay) PMID:37787768
- rps1502: rps1502delta (deletion, cell growth assay) PMID:37787768
- mkh1: mkh1delta (deletion, cell growth assay) PMID:37787768
- tea2: tea2delta (deletion, cell growth assay) PMID:37787768
- mca1: mca1delta (deletion, cell growth assay) PMID:37787768
- SPOM_SPBC1271.08C: SPBC1271.08cdelta (deletion, cell growth assay) PMID:37787768
- ste24: ste24delta (deletion, cell growth assay) PMID:37787768
- set3: set3delta (deletion, cell growth assay) PMID:37787768
- pac3: pac3delta (deletion, cell growth assay) PMID:37787768
- frg1: frg1delta (deletion, cell growth assay) PMID:37787768
- exo1: exo1delta (deletion, cell growth assay) PMID:37787768
- gpd2: gpd2delta (deletion, cell growth assay) PMID:37787768
- int6: int6delta (deletion, cell growth assay) PMID:37787768
- pre9: pre9delta (deletion, cell growth assay) PMID:37787768
- met16: met16delta (deletion, cell growth assay) PMID:37787768
- inp53: inp53delta (deletion, cell growth assay) PMID:37787768
- rad17: rad17delta (deletion, cell growth assay) PMID:37787768
- SPOM_SPAC6B12.14C: SPAC6B12.14cdelta (deletion, cell growth assay) PMID:37787768
- SPOM_SPAC4G8.08: mrs4delta (deletion, cell growth assay) PMID:37787768
- arg11: arg11delta (deletion, cell growth assay) PMID:37787768
- SPOM_SPAC926.02 (uncharacterized protein): SPAC926.02delta (deletion, cell growth assay) PMID:37787768
- his6: his6delta (deletion, cell growth assay) PMID:37787768
- gpl1: gpl1delta (deletion, cell growth assay) PMID:37787768
- arb2: arb2delta (deletion, cell growth assay) PMID:37787768
- sip1: sip1delta (deletion, cell growth assay) PMID:37787768
- inh1 (ATPase inhibitor): inh1delta (deletion, cell growth assay) PMID:37787768
- SPOM_SPAC25G10.01 (mRNA splicing or mRNA surveillance facor): SPAC25G10.01delta (deletion, cell growth assay) PMID:37787768
- rps2201 (40S ribosomal protein uS8): rps2201delta (deletion, cell growth assay) PMID:37787768
- SPOM_SPCP20C8.01C: SPCP20C8.01cdelta (deletion, cell growth assay) PMID:37787768
- ilv5: ilv5delta (deletion, cell growth assay) PMID:37787768
- ste20: ste20delta (deletion, cell growth assay) PMID:37787768
- dbl6: dbl6delta (deletion, cell growth assay) PMID:37787768
- rpa34: rpa34delta (deletion, cell growth assay) PMID:37787768
- ptc1: ptc1delta (deletion, cell growth assay) PMID:37787768
- lys12: lys12delta (deletion, cell growth assay) PMID:37787768
- nab2: nab2delta (deletion, cell growth assay) PMID:37787768
- rpb9: rpb9delta (deletion, cell growth assay) PMID:37787768
- sgf73 (SAGA complex deubiquitinating submodule subunit Sgf73): sgf73delta (deletion, cell growth assay) PMID:37787768
- spc19 (DASH complex subunit Spc19): spc19delta (deletion, cell growth assay) PMID:37787768
- rad50: rad50delta (deletion, cell growth assay) PMID:37787768
- fsf1: fsf1delta (deletion, cell growth assay) PMID:37787768
- srb11: srb11delta (deletion, cell growth assay) PMID:37787768
- SPOM_SPCC594.04C: SPCC594.04cdelta (deletion, cell growth assay) PMID:37787768
- nse5: nse5delta (deletion, cell growth assay) PMID:37787768
- rhp41: rhp41delta (deletion, cell growth assay) PMID:37787768
- hob3: hob3delta (deletion, cell growth assay) PMID:37787768
- rcd1: rcd1delta (deletion, cell growth assay) PMID:37787768
- sec67: sec67delta (deletion, cell growth assay) PMID:37787768
- ago1: ago1delta (deletion, cell growth assay) PMID:37787768
- SPOM_SPAC14C4.04: SPAC14C4.04delta (deletion, cell growth assay) PMID:37787768
- SPOM_SPAC2F3.16: SPAC2F3.16delta (deletion, cell growth assay) PMID:37787768
- psg2: psg2delta (deletion, cell growth assay) PMID:37787768
- pho841: pho841delta (deletion, cell growth assay) PMID:37787768
- npp106: npp106delta (deletion, cell growth assay) PMID:37787768
- aca1: aca1delta (deletion, cell growth assay) PMID:37787768
- msd1: msd1delta (deletion, cell growth assay) PMID:37787768
- SPOM_SPBC13E7.07 (uncharacterized protein): SPBC13E7.07delta (deletion, cell growth assay) PMID:37787768
- ask1: ask1delta (deletion, cell growth assay) PMID:37787768
- SPOM_SPBC32F12.12C: SPBC32F12.12cdelta (deletion, cell growth assay) PMID:37787768
- nas2: nas2delta (deletion, cell growth assay) PMID:37787768
- his1: his1delta (deletion, cell growth assay) PMID:37787768
- rps23: rps23delta (deletion, cell growth assay) PMID:37787768
- pin1: pin1delta (deletion, cell growth assay) PMID:37787768
- cay1: cay1delta (deletion, cell growth assay) PMID:37787768
- ugp1: ugp1delta (deletion, cell growth assay) PMID:37787768
- thi201: thi201delta (deletion, cell growth assay) PMID:37787768
- efr3: efr3delta (deletion, cell growth assay) PMID:37787768
- SPOM_SPCC1494.08C (uncharacterized protein): SPCC1494.08cdelta (deletion, cell growth assay) PMID:37787768
- sei1: sei1delta (deletion, cell growth assay) PMID:37787768
- pdi3: pdi3delta (deletion, cell growth assay) PMID:37787768
- moc3: moc3delta (deletion, cell growth assay) PMID:37787768
- wtf10: wtf10delta (deletion, cell growth assay) PMID:37787768
- gdh1: gdh1delta (deletion, cell growth assay) PMID:37787768
- exo70: exo70delta (deletion, cell growth assay) PMID:37787768
- rpl2001: rpl2001delta (deletion, cell growth assay) PMID:37787768
- tho5: tho5delta (deletion, cell growth assay) PMID:37787768
- gyp1: gyp1delta (deletion, cell growth assay) PMID:37787768
- cox20: cox20delta (deletion, cell growth assay) PMID:37787768
- vps11: vps11delta (deletion, cell growth assay) PMID:37787768
- rpp202: rpp202delta (deletion, cell growth assay) PMID:37787768
- arg6: arg6delta (deletion, cell growth assay) PMID:37787768
- oct1 (peptidase Oct1): oct1delta (deletion, cell growth assay) PMID:37787768
- mto1: mto1delta (deletion, cell growth assay) PMID:37787768
- tyw1: tyw1delta (deletion, cell growth assay) PMID:37787768
- pan3: pan3delta (deletion, cell growth assay) PMID:37787768
- SPOM_SPBC1271.07C: SPBC1271.07cdelta (deletion, cell growth assay) PMID:37787768
- SPOM_SPCC825.01: SPCC825.01delta (deletion, cell growth assay) PMID:37787768
- med18: med18delta (deletion, cell growth assay) PMID:37787768
- qcr8: qcr8delta (deletion, cell growth assay) PMID:37787768
- mhf2: mhf2delta (deletion, cell growth assay) PMID:37787768
- fpb26: fbp26delta (deletion, cell growth assay) PMID:37787768
- itr1: itr1delta (deletion, cell growth assay) PMID:37787768
- rga7: rga7delta (deletion, cell growth assay) PMID:37787768
- dip5: dip5delta (deletion, cell growth assay) PMID:37787768
- mim1: mim1delta (deletion, cell growth assay) PMID:37787768
- ade2: ade2delta (deletion, cell growth assay) PMID:37787768
- hnt1: hnt1delta (deletion, cell growth assay) PMID:37787768
- SPOM_SPCC576.02: SPCC576.02delta (deletion, cell growth assay) PMID:37787768
- aly2: aly2delta (deletion, cell growth assay) PMID:37787768
- dcd1: dcd1delta (deletion, cell growth assay) PMID:37787768
- deg1: deg1delta (deletion, cell growth assay) PMID:37787768
- spn6: spn6delta (deletion, cell growth assay) PMID:37787768
- wdr44: wdr44delta (deletion, cell growth assay) PMID:37787768
- csr102: csr102delta (deletion, cell growth assay) PMID:37787768
- ppk32 (serine/threonine protein kinase Ppk32): ppk32delta (deletion, cell growth assay) PMID:37787768
- loz1: loz1delta (deletion, cell growth assay) PMID:37787768
- pdk1: pdk1delta (deletion, cell growth assay) PMID:37787768
- mpa1: mpa1delta (deletion, cell growth assay) PMID:37787768
- rsm1: rsm1delta (deletion, cell growth assay) PMID:37787768
- wis1: wis1delta (deletion, cell growth assay) PMID:37787768
- SPOM_SPAC227.17C: rea1delta (deletion, cell growth assay) PMID:37787768
- ell1: ell1delta (deletion, cell growth assay) PMID:37787768
- adn3: adn3delta (deletion, cell growth assay) PMID:37787768
- SPOM_SPAC56E4.03 (aromatic aminotransferase): SPAC56E4.03delta (deletion, cell growth assay) PMID:37787768
- gar2: gar2delta (deletion, cell growth assay) PMID:37787768
- zym1: zym1delta (deletion, cell growth assay) PMID:37787768
- SPOM_SPCC70.08C: SPCC70.08cdelta (deletion, cell growth assay) PMID:37787768
- paf1: paf1delta (deletion, cell growth assay) PMID:37787768
- cgi121: cgi121delta (deletion, cell growth assay) PMID:37787768
- rpl4301: rpl4301delta (deletion, cell growth assay) PMID:37787768
- kgd1: kgd1delta (deletion, cell growth assay) PMID:37787768
- met8: met8delta (deletion, cell growth assay) PMID:37787768
- rpl1801: rpl1801delta (deletion, cell growth assay) PMID:37787768
- SPOM_SPBC530.11C: SPBC530.11cdelta (deletion, cell growth assay) PMID:37787768
- SPOM_SPAC9.02C: SPAC9.02cdelta (deletion, cell growth assay) PMID:37787768
- gyp2: gyp2delta (deletion, cell growth assay) PMID:37787768
- spc2: spc2delta (deletion, cell growth assay) PMID:37787768
- SPOM_SPAC23H3.04: SPAC23H3.04delta (deletion, cell growth assay) PMID:37787768
- ecm33: ecm33delta (deletion, cell growth assay) PMID:37787768
- ogm1: ogm1delta (deletion, cell growth assay) PMID:37787768
- mei3: mei3delta (deletion, cell growth assay) PMID:37787768
- nce103: nce103delta (deletion, cell growth assay) PMID:37787768
- knk1: knk1delta (deletion, cell growth assay) PMID:37787768
- mam3: mam3delta (deletion, cell growth assay) PMID:37787768
- rns1: rns1delta (deletion, cell growth assay) PMID:37787768
- pvg2: pvg2delta (deletion, cell growth assay) PMID:37787768
- sif2: sif2delta (deletion, cell growth assay) PMID:37787768
- vps901: vps901delta (deletion, cell growth assay) PMID:37787768
- rbk1: rbk1delta (deletion, cell growth assay) PMID:37787768
- dbl3: dbl3delta (deletion, cell growth assay) PMID:37787768
- wis2: wis2delta (deletion, cell growth assay) PMID:37787768
- ubc12: ubc12delta (deletion, cell growth assay) PMID:37787768
- lys2: lys2delta (deletion, cell growth assay) PMID:37787768
- atg1: atg1delta (deletion, cell growth assay) PMID:37787768
- ccq1: ccq1delta (deletion, cell growth assay) PMID:37787768
- mug123: mug123delta (deletion, cell growth assay) PMID:37787768
- rnh203: rnh203delta (deletion, cell growth assay) PMID:37787768
- dml1: dml1delta (deletion, cell growth assay) PMID:37787768
- SPOM_SPBC4B4.12C: SPBC4B4.12cdelta (deletion, cell growth assay) PMID:37787768
- SPOM_SPAC8E11.05C: laa2delta (deletion, cell growth assay) PMID:37787768
- trk2: trk2delta (deletion, cell growth assay) PMID:37787768
- SPOM_SPAC1834.13: SPAC1834.13delta (deletion, cell growth assay) PMID:37787768
- mug98: mug98delta (deletion, cell growth assay) PMID:37787768
- mhf1: mhf1delta (deletion, cell growth assay) PMID:37787768
- csi1 (protein Csi1): csi1delta (deletion, cell growth assay) PMID:37787768
- spc1: spc1delta (deletion, cell growth assay) PMID:37787768
- srp1: srp1delta (deletion, cell growth assay) PMID:37787768
- SPOM_SPAC8F11.08C (esterase/lipase): SPAC8F11.08cdelta (deletion, cell growth assay) PMID:37787768
- tdh1: tdh1delta (deletion, cell growth assay) PMID:37787768
- imp1: imp1delta (deletion, cell growth assay) PMID:37787768
- ppt1: ppt1delta (deletion, cell growth assay) PMID:37787768
- mre11: mre11delta (deletion, cell growth assay) PMID:37787768
- rrp16: rrp16delta (deletion, cell growth assay) PMID:37787768
- stc1: stc1delta (deletion, cell growth assay) PMID:37787768
- SPOM_SPAC6F6.13C: SPAC6F6.13cdelta (deletion, cell growth assay) PMID:37787768
- rsv1: rsv1delta (deletion, cell growth assay) PMID:37787768
- pek1: pek1delta (deletion, cell growth assay) PMID:37787768
- nup37: nup37delta (deletion, cell growth assay) PMID:37787768
- rps001: rps001delta (deletion, cell growth assay) PMID:37787768
- sno1: sno1delta (deletion, cell growth assay) PMID:37787768
- rmr1: rmr1delta (deletion, cell growth assay) PMID:37787768
- hem3: hem3delta (deletion, cell growth assay) PMID:37787768
- rhn1: rhn1delta (deletion, cell growth assay) PMID:37787768
- thi1: thi1delta (deletion, cell growth assay) PMID:37787768
- pib2: pib2delta (deletion, cell growth assay) PMID:37787768
- SPOM_SPCC663.18: SPCC663.18delta (deletion, cell growth assay) PMID:37787768
- lac1: lac1delta (deletion, cell growth assay) PMID:37787768
- mid2: mid2delta (deletion, cell growth assay) PMID:37787768
- cox5: cox5delta (deletion, cell growth assay) PMID:37787768
- puf1: puf1delta (deletion, cell growth assay) PMID:37787768
- meu22: meu22delta (deletion, cell growth assay) PMID:37787768
- rpl1201: rpl1201delta (deletion, cell growth assay) PMID:37787768
- sdc1: sdc1delta (deletion, cell growth assay) PMID:37787768
- agn1 (cell wall glucan endo-1,3-alpha-glucosidase Agn1): agn1delta (deletion, cell growth assay) PMID:37787768
- not2: not2delta (deletion, cell growth assay) PMID:37787768
- emc1: emc1delta (deletion, cell growth assay) PMID:37787768
- pmk1: pmk1delta (deletion, cell growth assay) PMID:37787768
- bdc1: bdc1delta (deletion, cell growth assay) PMID:37787768
- pdi4: pdi4delta (deletion, cell growth assay) PMID:37787768
- fex2: fex2delta (deletion, cell growth assay) PMID:37787768
- fmd1: fmd1delta (deletion, cell growth assay) PMID:37787768
- ker1 (DNA-directed RNA polymerase I complex subunit Ker1): ker1delta (deletion, cell growth assay) PMID:37787768
- maa1: maa1delta (deletion, cell growth assay) PMID:37787768
- med1 (mediator complex subunit Med1): med1delta (deletion, cell growth assay) PMID:37787768
- atf1: atf1delta (deletion, cell growth assay) PMID:37787768
- moe1: moe1delta (deletion, cell growth assay) PMID:37787768
- set1: set1delta (deletion, cell growth assay) PMID:37787768
- izh2: izh2delta (deletion, cell growth assay) PMID:37787768
- uck2: uck2delta (deletion, cell growth assay) PMID:37787768
- mti2: mti2delta (deletion, cell growth assay) PMID:37787768
- caf1: caf1delta (deletion, cell growth assay) PMID:37787768
- mcs4: mcs4delta (deletion, cell growth assay) PMID:37787768
- dre4: dre4delta (deletion, cell growth assay) PMID:37787768
- ctr6: ctr6delta (deletion, cell growth assay) PMID:37787768
- SPOM_SPBC16G5.06: SPBC16G5.06delta (deletion, cell growth assay) PMID:37787768
- sus1: sus1delta (deletion, cell growth assay) PMID:37787768
- dnf2 (phospholipid-transporting ATPase): dnf2delta (deletion, cell growth assay) PMID:37787768
- meu34 (ubiquitin-protein ligase E3 Meu34): meu34delta (deletion, cell growth assay) PMID:37787768
- sgp1: sgp1delta (deletion, cell growth assay) PMID:37787768
- rps1101: rps1101delta (deletion, cell growth assay) PMID:37787768
- SPOM_SPAC922.04: SPAC922.04delta (deletion, cell growth assay) PMID:37787768
- ppr10: ppr10delta (deletion, cell growth assay) PMID:37787768
- SPOM_SPAPB1A10.05: SPAPB1A10.05delta (deletion, cell growth assay) PMID:37787768
- SPOM_SPAC23A1.14C: SPAC23A1.14cdelta (deletion, cell growth assay) PMID:37787768
- rlc1: rlc1delta (deletion, cell growth assay) PMID:37787768
- SPOM_SPBC1271.10C: SPBC1271.10cdelta (deletion, cell growth assay) PMID:37787768
- gnr1: gnr1delta (deletion, cell growth assay) PMID:37787768
- fra3: fra3delta (deletion, cell growth assay) PMID:37787768
- rpl15: rpl15delta (deletion, cell growth assay) PMID:37787768
- emi5: sdh5delta (deletion, cell growth assay) PMID:37787768
- rpl1102: rpl1102delta (deletion, cell growth assay) PMID:37787768
- pfd4: pfd4delta (deletion, cell growth assay) PMID:37787768
- vba2 (vacuolar amino acid uptake transporter): vba2delta (deletion, cell growth assay) PMID:37787768
- lip2: lip2delta (deletion, cell growth assay) PMID:37787768
- msh1: msh1delta (deletion, cell growth assay) PMID:37787768
- sec65: sec65delta (deletion, cell growth assay) PMID:37787768
- his5: his5delta (deletion, cell growth assay) PMID:37787768
- eaf7: eaf7delta (deletion, cell growth assay) PMID:37787768
- rps2802: rps2802delta (deletion, cell growth assay) PMID:37787768
- SPOM_SPBC16H5.12C: SPBC16H5.12cdelta (deletion, cell growth assay) PMID:37787768
- rbm10: rbm10delta (deletion, cell growth assay) PMID:37787768
- cnp3: cnp3delta (deletion, cell growth assay) PMID:37787768
- leu1: leu1delta (deletion, cell growth assay) PMID:37787768
- sro1: sro1delta (deletion, cell growth assay) PMID:37787768
- dis2: dis2delta (deletion, cell growth assay) PMID:37787768
- caa1: caa1delta (deletion, cell growth assay) PMID:37787768
- txl1: txl1delta (deletion, cell growth assay) PMID:37787768
- mpf1: mpf1delta (deletion, cell growth assay) PMID:37787768
- hrp3: hrp3delta (deletion, cell growth assay) PMID:37787768
- hit1: hit1delta (deletion, cell growth assay) PMID:37787768
- gma12: gma12delta (deletion, cell growth assay) PMID:37787768
- pex12: pex12delta (deletion, cell growth assay) PMID:37787768
- SPOM_SPBC23G7.13C: SPBC23G7.13cdelta (deletion, cell growth assay) PMID:37787768
- grn1: grn1delta (deletion, cell growth assay) PMID:37787768
- mug15: mug15delta (deletion, cell growth assay) PMID:37787768
- cys11: cys11delta (deletion, cell growth assay) PMID:37787768
- pof3: pof3delta (deletion, cell growth assay) PMID:37787768
- SPOM_SPAC1805.16C: SPAC1805.16cdelta (deletion, cell growth assay) PMID:37787768
- mss1: mss1delta (deletion, cell growth assay) PMID:37787768
- dri1: dri1delta (deletion, cell growth assay) PMID:37787768
- res2: res2delta (deletion, cell growth assay) PMID:37787768
- trp1322: trp1322delta (deletion, cell growth assay) PMID:37787768
- pom1: pom1delta (deletion, cell growth assay) PMID:37787768
- pep7: pep7delta (deletion, cell growth assay) PMID:37787768
- oca8: oca8delta (deletion, cell growth assay) PMID:37787768
- hpt1 (xanthine phosphoribosyltransferase): hpt1delta (deletion, cell growth assay) PMID:37787768
- mug8: mug8delta (deletion, cell growth assay) PMID:37787768
- toe1 (protein toe1): toe1delta (deletion, cell growth assay) PMID:37787768
- rga5: rga5delta (deletion, cell growth assay) PMID:37787768
- adn2: adn2delta (deletion, cell growth assay) PMID:37787768
- mkt1: mkt1delta (deletion, cell growth assay) PMID:37787768
- ctu2: ctu2delta (deletion, cell growth assay) PMID:37787768
- acb1: acb1delta (deletion, cell growth assay) PMID:37787768
- etr1: etr1delta (deletion, cell growth assay) PMID:37787768
- arv1: arv1delta (deletion, cell growth assay) PMID:37787768
- php3: php3delta (deletion, cell growth assay) PMID:37787768
- upf2: upf2delta (deletion, cell growth assay) PMID:37787768
- erg28: erg28delta (deletion, cell growth assay) PMID:37787768
- alm1: alm1delta (deletion, cell growth assay) PMID:37787768
- dss1: dss1delta (deletion, cell growth assay) PMID:37787768
- cch1 (calcium channel protein Cch1): cch1delta (deletion, cell growth assay) PMID:37787768
- arp6: arp6delta (deletion, cell growth assay) PMID:37787768
- SPOM_SPAC23C4.09C: SPAC23C4.09cdelta (deletion, cell growth assay) PMID:37787768
- SPOM_SPAC1002.20: SPAC1002.20delta (deletion, cell growth assay) PMID:37787768
- saf5: saf5delta (deletion, cell growth assay) PMID:37787768
- los1: los1delta (deletion, cell growth assay) PMID:37787768
- gmh4: gmh4delta (deletion, cell growth assay) PMID:37787768
- ric1: ric1delta (deletion, cell growth assay) PMID:37787768
- gbs1: gbs1delta (deletion, cell growth assay) PMID:37787768
- nat2: nat2delta (deletion, cell growth assay) PMID:37787768
- gst2: gst2delta (deletion, cell growth assay) PMID:37787768
- srp40: srp40delta (deletion, cell growth assay) PMID:37787768
- atg101: atg101delta (deletion, cell growth assay) PMID:37787768
- cgs2: cgs2delta (deletion, cell growth assay) PMID:37787768
- scp1: scp1delta (deletion, cell growth assay) PMID:37787768
- nif1: nif1delta (deletion, cell growth assay) PMID:37787768
- mug68: mug68delta (deletion, cell growth assay) PMID:37787768
- SPOM_SPAC7D4.13C: SPAC7D4.13cdelta (deletion, cell growth assay) PMID:37787768
- rdl2: rdl2delta (deletion, cell growth assay) PMID:37787768
- clr3: clr3delta (deletion, cell growth assay) PMID:37787768
- coq8: coq8delta (deletion, cell growth assay) PMID:37787768
- plb1: plb1delta (deletion, cell growth assay) PMID:37787768
- arg1: arg1delta (deletion, cell growth assay) PMID:37787768
- SPOM_SPAC683.03: SPAC683.03delta (deletion, cell growth assay) PMID:37787768
- ies6: ies6delta (deletion, cell growth assay) PMID:37787768
- sls1: sls1delta (deletion, cell growth assay) PMID:37787768
- pus7: pus7delta (deletion, cell growth assay) PMID:37787768
- SPOM_SPCC1919.04: SPCC1919.04delta (deletion, cell growth assay) PMID:37787768
- dsc1 (ubiquitin-protein ligase E3): dsc1delta (deletion, cell growth assay) PMID:37787768
- vps4: vps4delta (deletion, cell growth assay) PMID:37787768
- mug37: mug37delta (deletion, cell growth assay) PMID:37787768
- ubp4: ubp4delta (deletion, cell growth assay) PMID:37787768
- duc2: duc2delta (deletion, cell growth assay) PMID:37787768
- nem1: nem1delta (deletion, cell growth assay) PMID:37787768
- arf6 (ADP-ribosylation factor-like protein Arf6): arf6delta (deletion, cell growth assay) PMID:37787768
- hsp3101: hsp3101delta (deletion, cell growth assay) PMID:37787768
- rga3: rga3delta (deletion, cell growth assay) PMID:37787768
- SPOM_SPBC1A4.04: SPBC1A4.04delta (deletion, cell growth assay) PMID:37787768
- raf1: raf1delta (deletion, cell growth assay) PMID:37787768

Phenotype: sensitive to amorolfine
A phenotype observed in the vegetative growth phase of the life cycle in which cells show increased sensitivity to amorolfine. Cells stop growing (and may die) at a concentration of amorolfine that allows wild type cells to grow.
Identifier: FYPO:0009067
Synonyms: hypersensitive to amorolfine; sensitive to amorolfine during vegetative growth
Parent terms: is a increased sensitivity to chemical during vegetative growth
